Organism: Homo sapiens
Source: Enrichr library Rummagene signatures
Set type: gene sets mined from supplementary tables of open-access papers
Resource: https://rummagene.com/

Labelled up (11):
CCL5 CCR2 CXCL10 CXCL9 IFNG IL10RA IL13 IL17B IL4 IL5 IL9R

Gene list: PMC3751673-1297-9716-44-68.nxml--Up-regulated Genes
Study: PMC3751673
